Disease: Niemann-Pick disease
Species: Saccharomyces cerevisiae S288C
Database: Alliance of Genome Resources disease annotations
Description: A sphingoliidosis characterized by the accumulation of the lipid sphingomyelin in lysosomes in cells.
Identifier: DOID:14504
Synonyms: lipoid histiocytosis; Niemann Pick diseases; sphingomyelinase deficiencies; sphingomyelinase deficiency; sphingomyelinase deficiency disease; sphingomyelin lipidosis
Parent terms: is a sphingolipidosis; is a non-Langerhans-cell histiocytosis
Child terms with annotated genes: Niemann-Pick disease type C1 (1); Niemann-Pick disease type C2 (1)
Evidence codes: IEA electronic annotation; IMP mutant phenotype; ISS sequence or structural similarity

Associated genes (3):
- NCR1 (sphingolipid transporter): implicated via orthology, IEA based on Npc1 (Mmu), Npc1a (Dme), ncr-1 (Cel), ncr-2 (Cel) | implicated, IMP PMID:31543266; IMP PMID:37908116; ISS based on NPC1 (Hsa) PMID:14970192; 2 more
- NPC2 (sterol transporter): implicated, IMP PMID:31543266; IMP PMID:37908116; ISS based on NPC2 (Hsa) PMID:16278452; 2 more
- PPN1 (endopolyphosphatase): implicated via orthology, IEA based on Smpd1 (Mmu)
